microRNA set: Chchd2
Species: Mus musculus
Database: miEAA, miRTarBase mature

microRNAs (2):
- mmu-miR-3087-3p
- mmu-miR-455-3p
